# chloride transport

Organism: Bos taurus
Source: Gene Ontology annotations
Aspect: biological process
Evidence codes: IBA biological aspect of ancestor; IEA electronic annotation; ISS sequence or structural similarity; TAS traceable author statement

The directed movement of chloride into, out of or within a cell, or between cells, by means of some agent such as a transporter or pore.

Genes annotated directly (8):
- CLCNK (chloride voltage-gated channel K): involved in, IEA; IBA
- SLC26A8 (solute carrier family 26 member 8): involved in, ISS; IEA
- CLCN6 (chloride voltage-gated channel 6): involved in, IEA; IBA
- PACC1 (proton activated chloride channel 1): involved in, ISS; IEA
- CLCN1 (chloride voltage-gated channel 1): involved in, IEA; IBA
- GLRA1 (glycine receptor alpha 1): involved in, IEA; ISS
- SLC17A7 (solute carrier family 17 member 7): involved in, ISS
- CLIC5 (chloride intracellular channel 5): involved in, TAS PMID:10793131

Genes annotated directly: involved in, IEA (28):
GABRG2, CLCA1, LOC784768, CLCN2, CLNS1A, CLCN4, BSND, SLC26A7, GABRA2, GABRA3, GLRA3, GABRE, GLRB, CLCA2, CFTR, GABRA5, GABRG1, GABRA6, ANO1, SLC4A1, CLCN5, CLCN3, GABRG3, CLCA4, GABRA4,
CLCA3, CLCN7, GABRA1

Genes annotated directly: involved in, IBA (6):
CLIC1, CLIC4, SLC12A1, SLC12A2, SLC12A3, SLC12A4

Further genes annotated to more specific terms (46):
- ANO10 (anoctamin 10)
- ANO2 (anoctamin 2)
- ANO5 (anoctamin 5)
- ANO8 (anoctamin 8)
- BEST1 (bestrophin 1)
- BEST2 (bestrophin 2)
- BEST3 (bestrophin 3)
- BEST4 (bestrophin 4)
- CLCC1 (chloride channel CLIC like 1)
- CLIC2 (chloride intracellular channel 2)
- GABRB1 (gamma-aminobutyric acid type A receptor subunit beta1)
- GABRB2 (gamma-aminobutyric acid type A receptor subunit beta2)
- GABRB3 (gamma-aminobutyric acid type A receptor subunit beta3)
- GABRP (gamma-aminobutyric acid type A receptor subunit pi)
- GABRQ (gamma-aminobutyric acid type A receptor subunit theta)
- GABRR2 (gamma-aminobutyric acid type A receptor subunit rho2)
- GABRR3 (gamma-aminobutyric acid type A receptor rho3 subunit)
- GLRA4 (glycine receptor alpha 4)
- KCNK1 (potassium two pore domain channel subfamily K member 1)
- P2RY4 (pyrimidinergic receptor P2Y4)
- SLC12A5 (solute carrier family 12 member 5)
- SLC12A6 (solute carrier family 12 member 6)
- SLC12A7 (solute carrier family 12 member 7)
- SLC12A8 (solute carrier family 12 member 8)
- SLC12A9 (solute carrier family 12 member 9)
- SLC17A6 (solute carrier family 17 member 6)
- SLC1A1 (solute carrier family 1 member 1)
- SLC1A3 (solute carrier family 1 member 3)
- SLC25A14 (solute carrier family 25 member 14)
- SLC26A10 (solute carrier family 26 member 10)
- SLC26A11 (solute carrier family 26 member 11)
- SLC26A2 (solute carrier family 26 member 2)
- SLC26A3 (solute carrier family 26 member 3)
- SLC26A4 (solute carrier family 26 member 4)
- SLC26A5 (solute carrier family 26 member 5)
- SLC4A2 (solute carrier family 4 member 2)
- SLC4A3 (solute carrier family 4 member 3)
- SLC4A8 (solute carrier family 4 member 8)
- SLC4A9 (solute carrier family 4 member 9)
- SLC6A1 (solute carrier family 6 member 1)
- SLC6A2 (solute carrier family 6 member 2)
- TMC4 (transmembrane channel like 4)
- TTYH1 (tweety family member 1)
- TTYH2 (tweety family member 2)
- TTYH3 (tweety family member 3)
- UCP2 (uncoupling protein 2)

Identifier: GO:0006821
Parent terms: is a monoatomic anion transport; is a inorganic anion transport
Child terms with annotated genes: transepithelial chloride transport (3); chloride transmembrane transport (83)
